developmental and epileptic encephalopathy 122
Homo sapiens, Alliance of Genome Resources disease annotations

A developmental and epileptic encephalopathy that is characterized by infantile hypotonia, severe neurodevelopmental delay, intractable seizures, and distinct dysmorphic features and that has material basis in homozygous mutation in the MDGA2 gene on chromosome 14q21.

Identifier: DOID:0051091
Synonyms: DEE122
Parent terms: is a autosomal recessive disease; is a developmental and epileptic encephalopathy
Evidence codes: IAGP association of genotype and phenotype

Associated genes (1):
- MDGA2 (MAM domain containing glycosylphosphatidylinositol anchor 2): implicated, IAGP
